Gene list: mmu-miR-188-5p
Species: Mus musculus
Database: Enrichr library miRTarBase 2017
Set type: experimentally supported targets of a microRNA
Resource: http://mirtarbase.mbc.nctu.edu.tw/

Genes (19):
Or52n4, Elovl1, Tspan12, Senp1, Mgat4a, Htr3b, Mrpl41, Jarid2, Mtor, Tmem121b, Smg1, Gramd1c, Il21, Tent5d, Ubp1, Rhag, Slc8a1, Lars2, Tmprss15
